phosphatidylethanolamine lysophospholipase A1 activity
Homo sapiens, Gene Ontology annotations

Catalysis of the reaction: a 1-acyl-sn-glycero-3-phosphoethanolamine + H2O = sn-glycero-3-phosphoethanolamine + a fatty acid + H+.

Identifier: GO:0120559
Synonyms: phosphatidylethanolamine lysophospholipase A1-type activity
Parent terms: is a lysophospholipase A1 activity
Aspect: molecular function
Evidence codes: IEA electronic annotation

Genes annotated directly (3):
- ASPG (asparaginase): enables, IEA
- ABHD12 (abhydrolase domain containing 12, lysophospholipase): enables, IEA
- PNPLA7 (patatin like domain 7, lysophospholipase): enables, IEA
